# HES7

Organism: Homo sapiens
Source: miEAA, miRTarBase mature

microRNAs (32):
- hsa-miR-505-5p
- hsa-miR-5582-3p
- hsa-miR-885-3p
- hsa-miR-508-5p
- hsa-miR-548j-3p
- hsa-miR-6720-5p
- hsa-miR-605-5p
- hsa-miR-4463
- hsa-miR-4671-5p
- hsa-miR-548am-3p
- hsa-miR-548x-3p
- hsa-miR-873-3p
- hsa-miR-6849-3p
- hsa-miR-221-5p
- hsa-miR-6868-5p
- hsa-miR-5586-5p
- hsa-miR-5009-3p
- hsa-miR-4693-5p
- hsa-miR-6786-5p
- hsa-miR-4769-5p
- hsa-miR-3684
- hsa-miR-8073
- hsa-miR-548aj-3p
- hsa-miR-5089-5p
- hsa-miR-548ae-3p
- hsa-miR-4738-5p
- hsa-miR-766-3p
- hsa-miR-4654
- hsa-miR-1281
- hsa-miR-548aq-3p
- hsa-miR-6512-3p
- hsa-miR-548ah-3p
